# GOBP_REGULATION_OF_DENDRITIC_SPINE_MAINTENANCE

Organism: Mus musculus
Source: MSigDB 2026.2.Mm, GO biological process

regulation of dendritic spine maintenance

Members (19):
Abhd17b, Apoe, App, Cfl1, Erbb4, Fcgr2b, Fyn, Grin1, Grin2b, Grin3a, Homer1, Ins1, Ins2, Nedd9, Pacsin1, Prnp, Vps35, Zfp804a, Zmynd8

Exact source: GO:1902950
